Organism: Mus musculus
Source: CellMarker 2.0
Tissue: Lymph node
Condition: Chronic Lymphocytic Leukemia

Marker genes (7):
- Cd244a (CD244 molecule A): experiment (PMID 33731848)
- Cd44 (CD44 antigen): experiment (PMID 33731848)
- Eomes (eomesodermin): experiment (PMID 33731848)
- Il7r (interleukin 7 receptor): reported as CD127; experiment (PMID 33731848)
- Lag3 (lymphocyte-activation gene 3): experiment (PMID 33731848)
- Pdcd1 (programmed cell death 1): reported as PD-1; experiment (PMID 33731848)
- Tigit (T cell immunoreceptor with Ig and ITIM domains): experiment (PMID 33731848)

Cell type: Lymphocyte, Lymph node, Chronic Lymphocytic Leukemia
Cell Ontology: CL:0000542
Papers: EOMES is essential for antitumor activity of CD8 + T cells in chronic lymphocytic leukemia. Leukemia 2021 (PMID 33731848)
